GO term: plasma membrane invagination
Species: Saccharomyces cerevisiae S288C
Database: Gene Ontology annotations
Description: An infolding of the plasma membrane.
Identifier: GO:0099024
Parent terms: is a membrane invagination
Aspect: biological process
Evidence codes: IMP mutant phenotype

Genes annotated directly (1):
- VPS1 (dynamin-like GTPase VPS1): involved in, IMP (part of endocytosis) PMID:20841380; IMP (part of endocytosis) PMID:26478779
